Organism: Mus musculus
Source: TFLink, small-scale evidence

Targets (3):
- Adamtsl2 (ADAMTS-like 2): inferred by curator [TRRUST]; PMID 10893243, 29087512
- Nanog (Nanog homeobox): chromatin immunoprecipitation assay, inferred by curator [GTRD, ORegAnno, PAZAR, TRRUST]; PMID 26578589, 18971253, 27924024, 18687992, 29087512
- Tcp1 (t-complex protein 1): chromatin immunoprecipitation assay, inferred by curator [GTRD, TRRUST]; PMID 10893243, 29087512, 27924024

Transcription factor: Znf143 (zinc finger protein 143)
